Cells - Cultured Fibroblasts Female 50-59
Homo sapiens, Enrichr library GTEx Tissues V8 2023

Set type: genes expressed above or below average in a tissue or tissue sample
Resource: https://gtexportal.org/home/

Up-regulated or higher (100):
- YIPF5 (Yip1 domain family member 5)
- CCBE1 (collagen and calcium binding EGF domains 1)
- PSG5 (pregnancy specific beta-1-glycoprotein 5)
- PAPPA (pappalysin 1)
- LGALS1 (galectin 1)
- TWIST1 (twist family bHLH transcription factor 1)
- CD109 (CD109 molecule)
- HOXC8 (homeobox C8)
- GCNT1 (glucosaminyl (N-acetyl) transferase 1)
- NT5E (5'-nucleotidase ecto)
- TNFSF4 (TNF superfamily member 4)
- RRAS2 (RAS related 2)
- UGGT1 (UDP-glucose glycoprotein glucosyltransferase 1)
- HS3ST3A1 (heparan sulfate-glucosamine 3-sulfotransferase 3A1)
- GPX8 (glutathione peroxidase 8 (putative))
- PLOD1 (procollagen-lysine,2-oxoglutarate 5-dioxygenase 1)
- TNFRSF10D (TNF receptor superfamily member 10d)
- IGF2BP2 (insulin like growth factor 2 mRNA binding protein 2)
- ULBP1 (UL16 binding protein 1)
- GPR176 (G protein-coupled receptor 176)
- FKBP10 (FKBP prolyl isomerase 10)
- DKK1 (dickkopf Wnt signaling pathway inhibitor 1)
- SEC22B (SEC22 homolog B, vesicle trafficking protein)
- STEAP1 (STEAP family member 1)
- TRPA1 (transient receptor potential cation channel subfamily A member 1)
- COL1A1 (collagen type I alpha 1 chain)
- FRMD6 (FERM domain containing 6)
- STEAP1B (STEAP family member 1B)
- TRAM1 (translocation associated membrane protein 1)
- HMGA2 (high mobility group AT-hook 2)
- SRGAP1 (SLIT-ROBO Rho GTPase activating protein 1)
- COL5A2 (collagen type V alpha 2 chain)
- TRAM2 (translocation associated membrane protein 2)
- COL1A2 (collagen type I alpha 2 chain)
- BMPER (BMP binding endothelial regulator)
- TWIST2 (twist family bHLH transcription factor 2)
- FN1 (fibronectin 1)
- ARSJ (arylsulfatase family member J)
- HS3ST3B1 (heparan sulfate-glucosamine 3-sulfotransferase 3B1)
- EMC1 (ER membrane protein complex subunit 1)
- STT3A (STT3 oligosaccharyltransferase complex catalytic subunit A)
- ADAMTS6 (ADAM metallopeptidase with thrombospondin type 1 motif 6)
- FAP (fibroblast activation protein alpha)
- EIF2AK4 (eukaryotic translation initiation factor 2 alpha kinase 4)
- DUSP10 (dual specificity phosphatase 10)
- MYOF (myoferlin)
- ALDH1L2 (aldehyde dehydrogenase 1 family member L2)
- LOX (lysyl oxidase)
- HIF1A (hypoxia inducible factor 1 subunit alpha)
- EDA2R (ectodysplasin A2 receptor)
- PSG1 (pregnancy specific beta-1-glycoprotein 1)
- GALNT5 (polypeptide N-acetylgalactosaminyltransferase 5)
- TXNRD1 (thioredoxin reductase 1)
- GNPNAT1 (glucosamine-phosphate N-acetyltransferase 1)
- PCDH18 (protocadherin 18)
- PDIA6 (protein disulfide isomerase family A member 6)
- WNT5A (Wnt family member 5A)
- ADAMTSL1 (ADAMTS like 1)
- FBN2 (fibrillin 2)
- FBN1 (fibrillin 1)
- VGLL3 (vestigial like family member 3)
- P4HA2 (prolyl 4-hydroxylase subunit alpha 2)
- PCOLCE (procollagen C-endopeptidase enhancer)
- DSEL (dermatan sulfate epimerase like)
- NECTIN3 (nectin cell adhesion molecule 3)
- C6orf120 (chromosome 6 open reading frame 120)
- CLEC11A (C-type lectin domain containing 11A)
- CALU (calumenin)
- PCDHGA12 (protocadherin gamma subfamily A, 12)
- IGF2BP3 (insulin like growth factor 2 mRNA binding protein 3)
- TICAM2 (TIR domain containing adaptor molecule 2)
- RECK (reversion inducing cysteine rich protein with kazal motifs)
- PRR16 (proline rich 16)
- ASCC3 (activating signal cointegrator 1 complex subunit 3)
- PRSS12 (serine protease 12)
- IKBIP (IKBKB interacting protein)
- PCDHGB4 (protocadherin gamma subfamily B, 4)
- TNPO1 (transportin 1)
- CKAP4 (cytoskeleton associated protein 4)
- XPOT (exportin for tRNA)
- COL6A3 (collagen type VI alpha 3 chain)
- ANXA5 (annexin A5)
- RCN1 (reticulocalbin 1)
- PCDHGA11 (protocadherin gamma subfamily A, 11)
- GREM1 (gremlin 1, DAN family BMP antagonist)
- KCNK2 (potassium two pore domain channel subfamily K member 2)
- GANAB (glucosidase II alpha subunit)
- ADAM9 (ADAM metallopeptidase domain 9)
- ULBP3 (UL16 binding protein 3)
- CTHRC1 (collagen triple helix repeat containing 1)
- RCN3 (reticulocalbin 3)
- LOXL2 (lysyl oxidase like 2)
- DCBLD2 (discoidin, CUB and LCCL domain containing 2)
- KDELR3 (KDEL endoplasmic reticulum protein retention receptor 3)
- SNAI2 (snail family transcriptional repressor 2)
- FGF5 (fibroblast growth factor 5)
- TRNP1 (TMF1 regulated nuclear protein 1)
- ANXA2 (annexin A2)
- SERPINE2 (serpin family E member 2)
- MME (membrane metalloendopeptidase)
